# 1-phosphatidylinositol-5-phosphate 4-kinase activity

Organism: Xenopus tropicalis
Source: Gene Ontology annotations
Aspect: molecular function
Evidence codes: IBA biological aspect of ancestor; IEA electronic annotation

Catalysis of the reaction: a 1-phosphatidyl-1D-myo-inositol 5-phosphate + ATP = a 1-phosphatidyl-1D-myo-inositol 4,5-bisphosphate + ADP + H+.

Genes annotated directly (3):
- pip4k2a (phosphatidylinositol-5-phosphate 4-kinase, type II, alpha): enables, IEA; IBA
- pip4k2b (phosphatidylinositol-5-phosphate 4-kinase, type II, beta): enables, IEA; IBA
- pip4k2c (phosphatidylinositol-5-phosphate 4-kinase, type II, gamma): enables, IEA

Identifier: GO:0016309
Synonyms: PIP4K
Parent terms: is a phosphatidylinositol kinase activity
